# Decreased Circulating Testosterone Level MP:0002780

Organism: Mus musculus
Source: Enrichr library MGI Mammalian Phenotype Level 4 2024
Set type: genes associated with a phenotype
Resource: http://www.informatics.jax.org/

Genes (50):
Adra1b, Alk, Ar, Bglap, Bmi1, Brdt, Cdkn1b, Cdkn2c, Cga, CGB1, Csf1, Csnk1g2, Cux1, Cyp17a1, Ddr2, Dhh, Egr1, Esr1, Fshr, Gata4, Ghr, Gnrhr, Gprc6a, Irs2, Kiss1,
Kiss1r, Lep, Lhcgr, Lhx9, Lin28a, Magel2, Ncoa1, Ndufa13, Nhlh2, Npepps, Npr1, Nr1h3, Nr3c1, Nr5a2, Otx1, Pepd, Ggt1, Plekha1, Prokr2, Safb, Sgpl1, Srgap3, Usp26, Vip, Wwox
